Organism: Bos taurus
Source: Gene Ontology annotations
Aspect: biological process
Evidence codes: IBA biological aspect of ancestor; ISS sequence or structural similarity

Genes annotated directly (2):
- OTOP1 (otopetrin 1): involved in, IBA
- SLC44A4 (solute carrier family 44 member 4): involved in, ISS

GO term: otolith formation
The process that gives rise to an otolith. This process pertains to the initial formation of a structure from unspecified parts.
Identifier: GO:0032475
Parent terms: is a anatomical structure formation involved in morphogenesis; part of otolith morphogenesis
